Organism: Mus musculus
Source: Gene Ontology annotations
Aspect: biological process
Evidence codes: IDA direct assay

Genes annotated directly (3):
- Bdnf (brain derived neurotrophic factor): acts upstream of or within, IDA PMID:11747369
- Cntf (ciliary neurotrophic factor): acts upstream of or within, IDA PMID:11747369
- Fgf2 (fibroblast growth factor 2): acts upstream of or within, IDA PMID:11747369

Further genes annotated to more specific terms (4):
Bcl2, Bhlhe23, Casp6, Tmem215

GO term: regulation of retinal cell programmed cell death
Any process that modulates the frequency, rate or extent of programmed cell death that occurs in the retina.
Identifier: GO:0046668
Synonyms: regulation of retinal programmed cell death
Parent terms: is a regulation of programmed cell death; is a regulation of developmental process
Regulates: regulates retinal cell programmed cell death
Child terms with annotated genes: positive regulation of retinal cell programmed cell death (1); negative regulation of retinal cell programmed cell death (3)
